GO term: cholesterol transfer activity
Species: Canis lupus familiaris
Database: Gene Ontology annotations
Description: Removes cholesterol from a membrane or a monolayer lipid particle, transports it through the aqueous phase while protected in a hydrophobic pocket, and brings it to an acceptor membrane or lipid particle.
Identifier: GO:0120020
Synonyms: cholesterol carrier activity
Parent terms: is a sterol transfer activity
Aspect: molecular function
Evidence codes: IBA biological aspect of ancestor; IEA electronic annotation

Genes annotated directly (4):
- APOA2 (apolipoprotein A2): contributes to, IEA | enables, IEA
- APOA1 (apolipoprotein A1): contributes to, IEA | enables, IBA; IEA
- ABCG8 (ATP binding cassette subfamily G member 8): contributes to, IBA; IEA | enables, IEA
- ABCG5 (ATP binding cassette subfamily G member 5): contributes to, IBA; IEA

Genes annotated directly: enables, IBA; IEA (7):
STARD5 GRAMD1A APOA5 APOA4 STARD4 GRAMD1C APOB

Genes annotated directly: enables, IEA (9):
- ABCA1 (ATP binding cassette subfamily A member 1)
- APOE (apolipoprotein E)
- GRAMD1B (GRAM domain containing 1B)
- MTTP (microsomal triglyceride transfer protein)
- NPC1 (NPC intracellular cholesterol transporter 1)
- STAR (steroidogenic acute regulatory protein)
- STARD3 (StAR related lipid transfer domain containing 3)
- STARD3NL (STARD3 N-terminal like)
- TSPO (translocator protein)
